Organism: Homo sapiens
Source: Harmonizome dataset DisGeNET Gene-Disease Associations
Set type: disease
Association: gene-disease associations curated from genetic association studies
Measurement: genetic association by data aggregation from genome-wide association and other genetic association studies

Genes (24):
ABCB7, ALAS2, ATRX, CHMP2B, CP, DMRT1, DNAJC19, ENTPD1, EPAS1, EPO, HBA1, HBA2, HBB, IL4I1, IRX5, KLF1, LPIN2, PMCH, SHPK, SLC11A2, STEAP3, TF, TMPRSS6, TRNT1

Gene set: Microcytic Hypochromic Anemia (Disorder)
Link: https://www.disgenet.org/browser/0/1/0/C0271901
